Organism: Homo sapiens
Source: Harmonizome dataset CTD Gene-Disease Associations
Set type: disease
Association: gene-disease associations by manual literature curation
Measurement: association by literature curation

Genes (93):
- FAM20C (FAM20C golgi associated secretory pathway kinase)
- OLFM1 (olfactomedin 1)
- GAL (galanin and GMAP prepropeptide)
- ENC1 (ectodermal-neural cortex 1)
- ATG2B (autophagy related 2B)
- MAPK8 (mitogen-activated protein kinase 8)
- IGF2 (insulin like growth factor 2)
- PDCD6 (programmed cell death 6)
- PPP2R2C (protein phosphatase 2 regulatory subunit Bgamma)
- ATP8B2 (ATPase phospholipid transporting 8B2)
- CDH16 (cadherin 16)
- HOXA10 (homeobox A10)
- GNG12 (G protein subunit gamma 12)
- IGF1R (insulin like growth factor 1 receptor)
- AP2B1 (adaptor related protein complex 2 subunit beta 1)
- EEIG1 (estrogen-induced osteoclastogenesis regulator 1)
- DVL1 (dishevelled segment polarity protein 1)
- CLK4 (CDC like kinase 4)
- SATB1 (SATB homeobox 1)
- ITGB7 (integrin subunit beta 7)
- RBM24 (RNA binding motif protein 24)
- PCP4 (Purkinje cell protein 4)
- SMTN (smoothelin)
- TRIM28 (tripartite motif containing 28)
- CD81 (CD81 molecule)
- PTEN (phosphatase and tensin homolog)
- BAD (BCL2 associated agonist of cell death)
- DLX5 (distal-less homeobox 5)
- NCALD (neurocalcin delta)
- NUCKS1 (nuclear casein kinase and cyclin dependent kinase substrate 1)
- NEXN (nexilin F-actin binding protein)
- SLK (STE20 like kinase)
- ATXN3 (ataxin 3)
- NRTN (neurturin)
- TFDP2 (transcription factor Dp-2)
- MSX2 (msh homeobox 2)
- CLIP1 (CAP-Gly domain containing linker protein 1)
- LTBR (lymphotoxin beta receptor)
- BLNK (B cell linker)
- SIAH2 (siah E3 ubiquitin protein ligase 2)
- TACSTD2 (tumor associated calcium signal transducer 2)
- NFE2L1 (NFE2 like bZIP transcription factor 1)
- PPP2R2B (protein phosphatase 2 regulatory subunit Bbeta)
- CD4 (CD4 molecule)
- PRL (prolactin)
- DSP (desmoplakin)
- CCN3 (cellular communication network factor 3)
- INHA (inhibin subunit alpha)
- ATP1B3 (ATPase Na+/K+ transporting subunit beta 3)
- NME2 (NME/NM23 nucleoside diphosphate kinase 2)
- COX5A (cytochrome c oxidase subunit 5A)
- PTN (pleiotrophin)
- CCT2 (chaperonin containing TCP1 subunit 2)
- PGR (progesterone receptor)
- RAB31 (RAB31, member RAS oncogene family)
- OXTR (oxytocin receptor)
- CAMK4 (calcium/calmodulin dependent protein kinase IV)
- GREB1 (growth regulating estrogen receptor binding 1)
- DYNLL1 (dynein light chain LC8-type 1)
- ACSL5 (acyl-CoA synthetase long chain family member 5)
- EEF1G (eukaryotic translation elongation factor 1 gamma)
- SLC16A3 (solute carrier family 16 member 3)
- PDZK1 (PDZ domain containing 1)
- CLK1 (CDC like kinase 1)
- ACTG2 (actin gamma 2, smooth muscle)
- WARS1 (tryptophanyl-tRNA synthetase 1)
- CAMK2B (calcium/calmodulin dependent protein kinase II beta)
- S100G (S100 calcium binding protein G)
- NR2F2 (nuclear receptor subfamily 2 group F member 2)
- RUNX1 (RUNX family transcription factor 1)
- NEDD4L (NEDD4 like E3 ubiquitin protein ligase)
- SOCS1 (suppressor of cytokine signaling 1)
- RPL6 (ribosomal protein L6)
- VCAM1 (vascular cell adhesion molecule 1)
- CHRNA3 (cholinergic receptor nicotinic alpha 3 subunit)
- EGR3 (early growth response 3)
- ALCAM (activated leukocyte cell adhesion molecule)
- WNT5A (Wnt family member 5A)
- WNT4 (Wnt family member 4)
- CYCS (cytochrome c, somatic)
- ZEB1 (zinc finger E-box binding homeobox 1)
- RPSA (ribosomal protein SA)
- NRIP1 (nuclear receptor interacting protein 1)
- MAPK3 (mitogen-activated protein kinase 3)
- IGFBP6 (insulin like growth factor binding protein 6)
- BMP7 (bone morphogenetic protein 7)
- IL1A (interleukin 1 alpha)
- MAPK1 (mitogen-activated protein kinase 1)
- CD74 (CD74 molecule)
- MYB (MYB proto-oncogene, transcription factor)
- HDC (histidine decarboxylase)
- TCF4 (transcription factor 4)
- TATDN3 (TatD DNase domain containing 3)

Gene set: Urethral Stricture
Link: http://ctdbase.org/detail.go?type=disease&acc=MESH:D014525
